# nuclear senile cataract

Organism: Homo sapiens
Source: Rat Genome Database disease ontology annotations
Evidence codes: IAGP association of genotype and phenotype

A senile cataract that is characterized by opacification of the lens nucleus and caused by changes related to aging.

Genes annotated directly (1):
- FTO (FTO alpha-ketoglutarate dependent dioxygenase): IAGP PMID:19329528

Identifier: DOID:13963
Synonyms: senile nuclear sclerosis
Parent terms: is a senile cataract
